# LB2518-MEL

Organism: Homo sapiens
Source: Harmonizome dataset Sanger Dependency Map Cancer Cell Line Proteomics
Set type: cell line
Association: gene-cell line associations by differential expression of genes across cell lines
Measurement: protein expression by mass spectrometry

Higher abundance (100):
- AARS2 (alanyl-tRNA synthetase 2, mitochondrial)
- ACAD10 (acyl-CoA dehydrogenase family member 10)
- ACO2 (aconitase 2)
- ACP5 (acid phosphatase 5, tartrate resistant)
- ACY1 (aminoacylase 1)
- ALG11 (ALG11 alpha-1,2-mannosyltransferase)
- ANKLE1 (ankyrin repeat and LEM domain containing 1)
- ANXA5 (annexin A5)
- ARMC9 (armadillo repeat containing 9)
- ATOX1 (antioxidant 1 copper chaperone)
- ATP13A1 (ATPase 13A1)
- ATP6V1A (ATPase H+ transporting V1 subunit A)
- ATP6V1B2 (ATPase H+ transporting V1 subunit B2)
- ATP6V1D (ATPase H+ transporting V1 subunit D)
- ATP6V1E1 (ATPase H+ transporting V1 subunit E1)
- ATP6V1G1 (ATPase H+ transporting V1 subunit G1)
- C19orf53 (chromosome 19 open reading frame 53)
- CALU (calumenin)
- CDH26 (cadherin 26)
- CDK5 (cyclin dependent kinase 5)
- CNP (2',3'-cyclic nucleotide 3' phosphodiesterase)
- CNST (consortin, connexin sorting protein)
- COL1A2 (collagen type I alpha 2 chain)
- COL4A2 (collagen type IV alpha 2 chain)
- CRYL1 (crystallin lambda 1)
- CYCS (cytochrome c, somatic)
- DCPS (decapping enzyme, scavenger)
- DDT (D-dopachrome tautomerase)
- DHX30 (DExH-box helicase 30)
- DNAH8 (dynein axonemal heavy chain 8)
- DSTN (destrin, actin depolymerizing factor)
- FAM184B (family with sequence similarity 184 member B)
- FIS1 (fission, mitochondrial 1)
- FKBP1A (FKBP prolyl isomerase 1A)
- FKBP9 (FKBP prolyl isomerase 9)
- GPNMB (glycoprotein nmb)
- GSN (gelsolin)
- HABP4 (hyaluronan binding protein 4)
- HDHD2 (haloacid dehalogenase like hydrolase domain containing 2)
- IFT140 (intraflagellar transport 140)
- ITPA (inosine triphosphatase)
- LYPLA2 (lysophospholipase 2)
- LZTS1 (leucine zipper tumor suppressor 1)
- MAD2L2 (mitotic arrest deficient 2 like 2)
- MAGEA4 (MAGE family member A4)
- MAGED2 (MAGE family member D2)
- MAPK1 (mitogen-activated protein kinase 1)
- MBLAC2 (metallo-beta-lactamase domain containing 2)
- MGST1 (microsomal glutathione S-transferase 1)
- MYO5A (myosin VA)
- MYO5C (myosin VC)
- NDUFS5 (NADH:ubiquinone oxidoreductase subunit S5)
- NES (nestin)
- NIT2 (nitrilase family member 2)
- PEA15 (proliferation and apoptosis adaptor protein 15)
- PLOD3 (procollagen-lysine,2-oxoglutarate 5-dioxygenase 3)
- PMPCA (peptidase, mitochondrial processing subunit alpha)
- PMPCB (peptidase, mitochondrial processing subunit beta)
- POGLUT1 (protein O-glucosyltransferase 1)
- POLR1C (RNA polymerase I and III subunit C)
- POLR1D (RNA polymerase I and III subunit D)
- POLR2L (RNA polymerase II, I and III subunit L)
- POLR3D (RNA polymerase III subunit D)
- PPM1F (protein phosphatase, Mg2+/Mn2+ dependent 1F)
- PPTC7 (protein phosphatase targeting COQ7)
- PRDX6 (peroxiredoxin 6)
- PRKCD (protein kinase C delta)
- PTPN11 (protein tyrosine phosphatase non-receptor type 11)
- PYGB (glycogen phosphorylase B)
- PYGM (glycogen phosphorylase, muscle associated)
- QDPR (quinoid dihydropteridine reductase)
- RNF185 (ring finger protein 185)
- RNMT (RNA guanine-7 methyltransferase)
- RPL36 (ribosomal protein L36)
- RSBN1L (round spermatid basic protein 1 like)
- S100A4 (S100 calcium binding protein A4)
- SCAMP3 (secretory carrier membrane protein 3)
- SHC1 (SHC adaptor protein 1)
- SNX12 (sorting nexin 12)
- SNX4 (sorting nexin 4)
- SORBS2 (sorbin and SH3 domain containing 2)
- SORD (sorbitol dehydrogenase)
- STUB1 (STIP1 homology and U-box containing protein 1)
- TARBP1 (tRNA guanosine 2 -O-methyltransferase TARBP1)
- TFB2M (transcription factor B2, mitochondrial)
- THEM4 (thioesterase superfamily member 4)
- TIMM13 (translocase of inner mitochondrial membrane 13)
- TMEM230 (transmembrane protein 230)
- TPM3 (tropomyosin 3)
- TPMT (thiopurine S-methyltransferase)
- TPP1 (tripeptidyl peptidase 1)
- TRBV7-1 (T cell receptor beta variable 7-1 (non-functional))
- TUBB4A (tubulin beta 4A class IVa)
- TUFM (Tu translation elongation factor, mitochondrial)
- UCHL5 (ubiquitin C-terminal hydrolase L5)
- USP19 (ubiquitin specific peptidase 19)
- VPS25 (vacuolar protein sorting 25 homolog)
- VPS36 (vacuolar protein sorting 36 homolog)
- XYLT2 (xylosyltransferase 2)
- ZNF622 (zinc finger protein 622)

Lower abundance (100):
- ABI3 (ABI family member 3)
- ADGRG6 (adhesion G protein-coupled receptor G6)
- AK4 (adenylate kinase 4)
- ALDH5A1 (aldehyde dehydrogenase 5 family member A1)
- ARVCF (ARVCF delta catenin family member)
- ATAD5 (ATPase family AAA domain containing 5)
- ATF2 (activating transcription factor 2)
- ATL3 (atlastin GTPase 3)
- BAG2 (BAG cochaperone 2)
- BAG4 (BAG cochaperone 4)
- BAG5 (BAG cochaperone 5)
- BCAS3 (BCAS3 microtubule associated cell migration factor)
- C9orf40 (chromosome 9 open reading frame 40)
- CACNA1B (calcium voltage-gated channel subunit alpha1 B)
- CALCOCO2 (calcium binding and coiled-coil domain 2)
- CAMKK2 (calcium/calmodulin dependent protein kinase kinase 2)
- CCDC71L (coiled-coil domain containing 71 like)
- CD38 (CD38 molecule)
- CD9 (CD9 molecule)
- CDCA8 (cell division cycle associated 8)
- CDH13 (cadherin 13)
- CLMN (calmin)
- CNOT8 (CCR4-NOT transcription complex subunit 8)
- CTSZ (cathepsin Z)
- CWC25 (CWC25 spliceosome associated protein)
- DDX49 (DEAD-box helicase 49)
- DENND2A (DENN domain containing 2A)
- DNASE2 (deoxyribonuclease 2, lysosomal)
- DNTT (DNA nucleotidylexotransferase)
- EBAG9 (estrogen receptor binding site associated antigen 9)
- EED (embryonic ectoderm development)
- EIF1AX (eukaryotic translation initiation factor 1A X-linked)
- EIF2AK4 (eukaryotic translation initiation factor 2 alpha kinase 4)
- EIF4A3 (eukaryotic translation initiation factor 4A3)
- EPS8L2 (EPS8 signaling adaptor L2)
- EZR (ezrin)
- FGFRL1 (fibroblast growth factor receptor like 1)
- GET4 (guided entry of tail-anchored proteins factor 4)
- GNG5 (G protein subunit gamma 5)
- GSE1 (Gse1 coiled-coil protein)
- H2AC3P (H2A clustered histone 3, pseudogene)
- HAUS8 (HAUS augmin like complex subunit 8)
- HLTF (helicase like transcription factor)
- ITFG1 (integrin alpha FG-GAP repeat containing 1)
- JCAD (junctional cadherin 5 associated)
- KPNA7 (karyopherin subunit alpha 7)
- KRT76 (keratin 76)
- L3HYPDH (trans-L-3-hydroxyproline dehydratase)
- LAMA4 (laminin subunit alpha 4)
- LBR (lamin B receptor)
- LDLR (low density lipoprotein receptor)
- LINC00428 (long independently transcribed non-coding RNA 428)
- LRCH3 (leucine rich repeats and calponin homology domain containing 3)
- LYN (LYN proto-oncogene, Src family tyrosine kinase)
- MEF2B (myocyte enhancer factor 2B)
- METTL5 (methyltransferase 5, N6-adenosine)
- MKI67 (marker of proliferation Ki-67)
- MRFAP1 (Morf4 family associated protein 1)
- MTHFD2 (methylenetetrahydrofolate dehydrogenase (NADP+ dependent) 2, methenyltetrahydrofolate cyclohydrolase)
- MTHFR (methylenetetrahydrofolate reductase)
- NAPRT (nicotinate phosphoribosyltransferase)
- NEO1 (neogenin 1)
- NSMCE2 (NSE2 SUMO ligase component of SMC5/6 complex)
- NSMCE4A (NSE4A component of SMC5/6 complex)
- NUDT2 (nudix hydrolase 2)
- NUSAP1 (nucleolar and spindle associated protein 1)
- OPLAH (5-oxoprolinase, ATP-hydrolysing)
- PATL1 (PAT1 homolog 1, processing body mRNA decay factor)
- PHF3 (PHD finger protein 3)
- PHGDH (phosphoglycerate dehydrogenase)
- PLS1 (plastin 1)
- PRC1 (protein regulator of cytokinesis 1)
- PRDM10 (PR/SET domain 10)
- PRR11 (proline rich 11)
- PTPRK (protein tyrosine phosphatase receptor type K)
- PWWP2A (PWWP domain containing 2A)
- RAB18 (RAB18, member RAS oncogene family)
- RAB34 (RAB34, member RAS oncogene family)
- RBM34 (RNA binding motif protein 34)
- RBMX2 (RNA binding motif protein X-linked 2)
- RRAS (RAS related)
- RRAS2 (RAS related 2)
- SCFD1 (sec1 family domain containing 1)
- SCO2 (synthesis of cytochrome C oxidase 2)
- SERINC1 (serine incorporator 1)
- SMARCA1 (SNF2 related chromatin remodeling ATPase 1)
- SUPT7L (SPT7 like, STAGA complex subunit gamma)
- SYNE1 (spectrin repeat containing nuclear envelope protein 1)
- THBS1 (thrombospondin 1)
- TNIP1 (TNFAIP3 interacting protein 1)
- TRIM65 (tripartite motif containing 65)
- TRIO (trio Rho guanine nucleotide exchange factor)
- TSPYL1 (TSPY like 1)
- TSPYL5 (TSPY like 5)
- TUBGCP6 (tubulin gamma complex component 6)
- UNK (unk zinc finger)
- YY1 (YY1 transcription factor)
- ZBTB21 (zinc finger and BTB domain containing 21)
- ZCCHC8 (zinc finger CCHC-type containing 8)
- ZNF346 (zinc finger protein 346)

Link: https://cellmodelpassports.sanger.ac.uk/passports/SIDM00185
